# congenital disorder of deglycosylation

Organism: Rattus norvegicus
Source: Rat Genome Database disease ontology annotations
Evidence codes: ISO sequence orthology

A carbohydrate metabolic disorder that is charactized mutations resulting in malfunction impacting the addition of glycans to proteins.

Genes annotated directly (1):
- Ngly1 (N-glycanase 1): ISO from ClinVar PMID:16199547

Further genes annotated to more specific terms (2):
- Man2c1 (mannosidase, alpha, class 2C, member 1)
- Ngly1<em1Ta>

Identifier: DOID:0060991
Synonyms: congenital disorders of deglycosylation
Parent terms: is a carbohydrate metabolic disorder
Child terms with annotated genes: congenital disorder of deglycosylation 1 (2); congenital disorder of deglycosylation 2 (1)
